Disease: intracranial aneurysm
Species: Xenopus tropicalis
Database: Alliance of Genome Resources disease annotations
Description: Abnormal outpouching in the wall of intracranial blood vessels. Most common are the saccular (berry) aneurysms located at branch points in CIRCLE OF WILLIS at the base of the brain. Vessel rupture results in SUBARACHNOID HEMORRHAGE or INTRACRANIAL HEMORRHAGES. Giant aneurysms (>2.5 cm in diameter) may compress adjacent structures, including the OCULOMOTOR NERVE. (From Adams et al., Principles of Neurology, 6th ed, p841)
Identifier: DOID:10941
Synonyms: Anterior Cerebral Artery Aneurysm; Anterior Communicating Artery Aneurysm; Basilar Artery Aneurysm; basilar artery aneurysms; Berry Aneurysm; Berry Aneurysms
Parent terms: is a intracranial arterial disease; is a cerebral arterial disease; is a Aneurysm
Child terms with annotated genes: intracranial berry aneurysm (1)
Evidence codes: IEA electronic annotation

Associated genes (38):
- aoc2 (amine oxidase, copper containing 2): marker via orthology, IEA based on Aoc3 (Rno)
- aoc3 (amine oxidase, copper containing 3): marker via orthology, IEA based on Aoc3 (Rno)
- arhgef17 (Rho guanine nucleotide exchange factor 17): implicated via orthology, IEA based on arhgef17 (Dre)
- bcl2 (B-cell CLL/lymphoma 2): implicated via orthology, IEA based on BCL2 (Hsa)
- ccn1 (cellular communication network factor 1): marker via orthology, IEA based on Ccn1 (Rno)
- col1a2 (collagen type I alpha 2): implicated via orthology, IEA based on COL1A2 (Hsa)
- col22a1 (collagen, type XXII, alpha 1): implicated via orthology, IEA based on COL22A1 (Hsa)
- cst8 (cystatin-C): marker via orthology, IEA based on CST3 (Hsa), Cst3 (Rno)
- ctsb (cathepsin B): marker via orthology, IEA based on CTSB (Hsa), Ctsb (Rno)
- ctsk (cathepsin K): marker via orthology, IEA based on CTSK (Hsa), Ctsk (Rno)
- ctss (cathepsin S): marker via orthology, IEA based on CTSS (Hsa), Ctss (Rno)
- edn1 (endothelin 1): marker via orthology, IEA based on EDN1 (Hsa)
- eng (endoglin): implicated via orthology, IEA based on ENG (Hsa)
- il6 (interleukin 6): implicated via orthology, IEA based on IL6 (Hsa)
- klf5 (KLF transcription factor 5): marker via orthology, IEA based on KLF5 (Hsa)
- kmt2d (lysine methyltransferase 2D): implicated via orthology, IEA based on KMT2D (Hsa)
- LOC100491214 (matrix metalloproteinase-18): implicated via orthology, IEA based on MMP12 (Hsa)
- LOC100491547 (matrix metalloproteinase-18): implicated via orthology, IEA based on MMP12 (Hsa)
- LOC100498318 (cystatin-like): marker via orthology, IEA based on CST3 (Hsa)
- mmp14 (matrix metallopeptidase 14): marker via orthology, IEA based on MMP14 (Hsa)
- mmp2 (matrix metallopeptidase 2): implicated via orthology, IEA based on MMP2 (Hsa) | marker via orthology, IEA based on MMP2 (Hsa), Mmp2 (Rno)
- mmp9.2 (matrix metallopeptidase 9 gene 2): marker via orthology, IEA based on MMP9 (Hsa), Mmp9 (Rno) | implicated via orthology, IEA based on Mmp9 (Rno); IEA based on MMP9 (Hsa)
- nos3 (nitric oxide synthase 3): marker via orthology, IEA based on Nos3 (Rno)
- pkd1 (polycystin 1, transient receptor potential channel interacting): implicated via orthology, IEA based on PKD1 (Hsa)
- pkd2 (polycystin 2, transient receptor potential cation channel): implicated via orthology, IEA based on PKD2 (Hsa)
- sox17a (SRY-box 17 alpha): marker via orthology, IEA based on SOX17 (Hsa) | implicated via orthology, IEA based on SOX17 (Hsa)
- sox17b (SRY (sex determining region Y)-box 17 beta, gene 1): implicated via orthology, IEA based on SOX17 (Hsa) | marker via orthology, IEA based on SOX17 (Hsa)
- sox17b.2 (SRY (sex determining region Y)-box 17 beta, gene 2): implicated via orthology, IEA based on SOX17 (Hsa) | marker via orthology, IEA based on SOX17 (Hsa)
- timp1 (TIMP metallopeptidase inhibitor 1): marker via orthology, IEA based on Timp1 (Rno)
- timp2 (TIMP metallopeptidase inhibitor 2): marker via orthology, IEA based on Timp2 (Rno)
- tnf (tumor necrosis factor): implicated via orthology, IEA based on Tnf (Rno)
- vcan (versican): implicated via orthology, IEA based on VCAN (Hsa)
- vegfa (vascular endothelial growth factor A): marker via orthology, IEA based on VEGFA (Hsa)
- vegfb (vascular endothelial growth factor B): marker via orthology, IEA based on VEGFA (Hsa)
- vwf (von Willebrand factor): marker via orthology, IEA based on VWF (Hsa)
- XB5728872 (cystatin-like): marker via orthology, IEA based on Cst3 (Rno)
- XB986811 (cathepsin K gene 3): marker via orthology, IEA based on CTSK (Hsa), Ctsk (Rno)
- XB990108 (cystatin-like): marker via orthology, IEA based on CST3 (Hsa), Cst3 (Rno)

Further genes annotated to more specific terms (1):
thsd1
